Compound: RO5068760
Species: Homo sapiens
Database: Probes & Drugs

Targets (23):
- ADK (adenosine kinase): inhibitor; biochemical pActivity 6.0
- CAMK1G (calcium/calmodulin dependent protein kinase IG): inhibitor; biochemical pActivity 5.88
- CAMK2B (calcium/calmodulin dependent protein kinase II beta): inhibitor; biochemical pActivity 6.26
- CAMK2D (calcium/calmodulin dependent protein kinase II delta): inhibitor; biochemical pActivity 6.35
- CSNK1G1 (casein kinase 1 gamma 1): inhibitor; biochemical pActivity 5.69
- EIF2AK1 (eukaryotic translation initiation factor 2 alpha kinase 1): inhibitor; biochemical pActivity 5.86
- ERN2 (endoplasmic reticulum to nucleus signaling 2): inhibitor; biochemical pActivity 5.93
- FN3K (fructosamine 3 kinase): inhibitor; biochemical pActivity 5.92
- FN3KRP (fructosamine 3 kinase related protein): inhibitor; biochemical pActivity 6.02
- LATS1 (large tumor suppressor kinase 1): inhibitor; biochemical pActivity 5.75
- MAP2K1 (mitogen-activated protein kinase kinase 1): inhibitor; biochemical pActivity 6.74; cellular pActivity 7.41
- MAP2K2 (mitogen-activated protein kinase kinase 2): inhibitor; biochemical pActivity 6.78
- MAPK3 (mitogen-activated protein kinase 3): inhibitor; biochemical pActivity 5.87
- NEK2 (NIMA related kinase 2): inhibitor; biochemical pActivity 5.81
- NQO2 (N-ribosyldihydronicotinamide:quinone dehydrogenase 2): inhibitor; biochemical pActivity 6.1
- NUAK1 (NUAK family kinase 1): inhibitor; biochemical pActivity 5.72
- PAK6 (p21 (RAC1) activated kinase 6): inhibitor; biochemical pActivity 5.76
- PBK (PDZ binding kinase): inhibitor; biochemical pActivity 5.69
- PDXK (pyridoxal kinase): inhibitor; biochemical pActivity 6.21
- PFKP (phosphofructokinase, platelet): inhibitor; biochemical pActivity 5.65
- PRKX (protein kinase cAMP-dependent X-linked catalytic subunit): inhibitor; biochemical pActivity 5.95
- TESK1 (testis associated actin remodelling kinase 1): inhibitor; biochemical pActivity 6.27
- TP53RK (TP53 regulating kinase): inhibitor; biochemical pActivity 5.79
